# protein modification by small protein conjugation (GO:0032446)

Organism: Homo sapiens
Source: miEAA, GO Annotations indirect mature

microRNAs (119):
hsa-let-7a-5p, hsa-miR-331-3p, hsa-miR-4733-3p, hsa-miR-4756-3p, hsa-miR-7110-3p, hsa-miR-6735-3p, hsa-miR-3922-5p, hsa-miR-676-3p, hsa-miR-6784-3p, hsa-miR-3918, hsa-miR-187-5p, hsa-miR-6895-5p, hsa-miR-4646-3p, hsa-miR-6509-5p, hsa-miR-501-5p, hsa-miR-106a-5p, hsa-miR-210-3p, hsa-miR-4685-5p, hsa-miR-154-5p, hsa-miR-6862-3p, hsa-miR-3127-3p, hsa-miR-7113-3p, hsa-miR-451b, hsa-miR-548ao-3p, hsa-miR-6749-3p,
hsa-miR-615-3p, hsa-miR-181a-5p, hsa-miR-4469, hsa-miR-4640-5p, hsa-miR-6817-3p, hsa-miR-335-5p, hsa-miR-6886-3p, hsa-miR-603, hsa-miR-4726-5p, hsa-miR-375-3p, hsa-miR-4639-3p, hsa-miR-6794-3p, hsa-miR-4753-5p, hsa-miR-6810-3p, hsa-miR-6748-3p, hsa-miR-4685-3p, hsa-miR-129-5p, hsa-miR-1266-5p, hsa-miR-4789-3p, hsa-miR-6852-3p, hsa-miR-3919, hsa-miR-3682-3p, hsa-miR-6873-3p, hsa-miR-7850-5p, hsa-miR-383-5p,
hsa-miR-362-3p, hsa-miR-214-5p, hsa-miR-3909, hsa-miR-3127-5p, hsa-miR-4309, hsa-miR-7848-3p, hsa-miR-192-5p, hsa-miR-6865-3p, hsa-miR-216b-3p, hsa-miR-3680-5p, hsa-miR-6826-3p, hsa-miR-4772-5p, hsa-miR-342-3p, hsa-miR-6756-3p, hsa-miR-34a-5p, hsa-miR-4645-5p, hsa-miR-660-5p, hsa-miR-3941, hsa-miR-3162-3p, hsa-miR-6868-3p, hsa-miR-382-5p, hsa-miR-4753-3p, hsa-miR-31-5p, hsa-miR-1-3p, hsa-miR-153-5p,
hsa-miR-3620-3p, hsa-miR-18a-3p, hsa-miR-4687-5p, hsa-miR-6867-3p, hsa-miR-4502, hsa-miR-130b-5p, hsa-miR-4640-3p, hsa-miR-6802-3p, hsa-miR-5690, hsa-miR-653-5p, hsa-miR-320c, hsa-miR-3198, hsa-miR-3679-3p, hsa-miR-6795-3p, hsa-miR-6734-3p, hsa-miR-96-5p, hsa-miR-5092, hsa-miR-6837-5p, hsa-miR-6783-5p, hsa-miR-125b-5p, hsa-miR-6753-5p, hsa-miR-4287, hsa-miR-6892-3p, hsa-miR-9-5p, hsa-miR-4673,
hsa-miR-1272, hsa-miR-8485, hsa-miR-4708-3p, hsa-miR-24-3p, hsa-miR-6879-3p, hsa-miR-938, hsa-miR-215-5p, hsa-miR-3617-3p, hsa-miR-4518, hsa-miR-6752-3p, hsa-miR-3667-5p, hsa-miR-6887-3p, hsa-miR-6801-3p, hsa-miR-8069, hsa-miR-329-3p, hsa-miR-3667-3p, hsa-miR-2355-3p, hsa-miR-5591-3p, hsa-miR-6826-5p
